Organism: Homo sapiens
Source: Rat Genome Database disease ontology annotations
Evidence codes: IAGP association of genotype and phenotype

Genes annotated directly (4):
- COL17A1 (collagen type XVII alpha 1 chain): IAGP from ClinVar PMID:12813757; IAGP from ClinVar PMID:25741868
- LAMA3 (laminin subunit alpha 3): IAGP from ClinVar PMID:10366601; IAGP from ClinVar PMID:25741868
- LAMB3 (laminin subunit beta 3): IAGP from ClinVar; IAGP from OMIM; IAGP from ClinVar PMID:10577906; 4 more
- LAMC2 (laminin subunit gamma 2): IAGP from ClinVar PMID:25741868

Disease: Junctional Epidermolysis Bullosa 1A, Intermediate
Identifier: DOID:9000850
Synonyms: JEB1A; junctional epidermolysis bullosa 1A, generalized intermediate; junctional epidermolysis bullosa 1A, non-Herlitz type
Parent terms: is a junctional epidermolysis bullosa non-Herlitz type
